Organism: Mus musculus
Source: miEAA, miRTarBase mature

microRNAs (5):
- mmu-miR-692
- mmu-miR-9-5p
- mmu-miR-17-5p
- mmu-miR-297a-5p
- mmu-miR-149-5p

microRNA set: Nptx1
